Organism: Xenopus laevis
Source: Gene Ontology annotations
Aspect: biological process
Evidence codes: IMP mutant phenotype

Genes annotated directly (1):
- edil3.L (EGF like repeats and discoidin domains 3 L homeolog): acts upstream of or within, IMP PMID:20823067

Further genes annotated to more specific terms (2):
phactr4.L phactr4.S

GO term: embryonic camera-type eye formation
The developmental process pertaining to the initial formation of a camera-type eye from unspecified neurectoderm. This process begins with the differentiation of cells that form the optic field and ends when the optic cup has attained its shape.
Identifier: GO:0060900
Parent terms: is a anatomical structure formation involved in morphogenesis; part of embryonic camera-type eye morphogenesis
Child terms with annotated genes: optic cup morphogenesis involved in camera-type eye development (2); lens placode formation involved in camera-type eye formation (1)
